# superoxide-generating NAD(P)H oxidase activity

Organism: Aspergillus nidulans FGSC A4
Source: Gene Ontology annotations
Aspect: molecular function
Evidence codes: IBA biological aspect of ancestor

Catalysis of the reaction: NAD(P)H + O2 = NAD(P)H + O2-.

Genes annotated directly (1):
- ANIA_05457 (protein noxA): enables, IBA

Identifier: GO:0016175
Parent terms: is a oxidoreductase activity, acting on NAD(P)H, oxygen as acceptor
